Organism: Bos taurus
Source: Gene Ontology annotations
Aspect: biological process
Evidence codes: IEA electronic annotation; ISS sequence or structural similarity

Genes annotated directly (3):
- MR1 (major histocompatibility complex, class I-related): involved in, ISS
- RABL3 (RAB, member of RAS oncogene family like 3): involved in, ISS; IEA
- FADD (Fas associated via death domain): involved in, ISS; IEA

Genes annotated directly: involved in, IEA (6):
ADAM17 GLI3 RAG1 RIPK3 SHH ZFP36L2

Further genes annotated to more specific terms (5):
- AIRE (autoimmune regulator)
- CD3D (CD3 delta subunit of T-cell receptor complex)
- CD3E (CD3 epsilon subunit of T-cell receptor complex)
- CD3G (CD3 gamma subunit of T-cell receptor complex)
- ZAP70 (zeta chain of T cell receptor associated protein kinase 70)

GO term: T cell differentiation in thymus
The process in which a precursor cell type acquires the specialized features of a T cell via a differentiation pathway dependent upon transit through the thymus.
Identifier: GO:0033077
Synonyms: thymic T cell differentiation; thymocyte cell differentiation; thymocyte differentiation
Parent terms: is a T cell differentiation
Child terms with annotated genes: thymic T cell selection (7)
